IFH1 (Ifh1p)
Saccharomyces cerevisiae, TFLink, small- and large-scale evidence

Targets (377):
AAC3, AAD6, ADA2, ADH2, ADH5, AGA2, AIM44, AIM7, ALD2, ALD3, ALD4, ALD5, ALE1, APE1, APE2, APP1, ARF1, ARG1, ARG3, ASC1, ASH1, AST2, ATG27, ATO3, ATP6,
ATR1, BI2, BNA1, BNA2, BPH1, BUD20, CCM1, CHA1, CHS7, COA4, COS5, COS8, COX11, COX3, CSM2, CTF19, CWC24, DBP1, DBP2, DDI3, DFR1, DLD3, DRS1, ECL1, ECM12,
EFT1, EMI2, ENO2, ERB1, FAF1, FAL1, FCY21, FCY22, FHL1, FKH2, FLO1, FMP23, FPS1, FRE8, FRM2, FRS1, FYV1, FYV12, GAS2, GCN4, GDH1, GDS1, GGC1, GIT1, GPC1,
GSH1, GTT2, GUT1, GYP5, HIS3, HIS4, HIS6, HMF1, HMLALPHA1, HMS2, HO, HOT13, HSE1, HSP12, HSP26, HXT4, HYP2, IBA57, ICS2, IDP1, IFH1, IMD4, IRC13, IZH4, JEN1,
KDX1, KTI11, LCB3, LYS20, MAK10, MAM33, MCH4, MDG1, MDV1, MEC3, MEF1, MET17, MET3, MET5, MET6, MF(ALPHA)1, MF(ALPHA)2, MFA1, MFA2, MIM1, MLF3, MLP1, MLP2, MLS1, MMF1,
MNL1, MON1, MPS2, MRL1, MRM2, MRP13, MRP4, MRS6, MSC6, MSP1, MSS116, MST1, MTO1, NAT3, NCA3, NMD2, NOP53, NTC20, NUP2, OAC1, OPT2, OYE3, PET117, PET122, PFF1,
PHD1, PHM6, PHO11, PHO23, PHO5, PHO8, PIL1, PIR3, PLB2, PLM2, PMA1, PMT1, POC4, PRE10, PRE2, PRS1, PUF2, QCR6, RAS2, REH1, RIA1, RKI1, RLM1, ROX3, RPI1,
RPL10, RPL11A, RPL11B, RPL12A, RPL12B, RPL13A, RPL13B, RPL14A, RPL14B, RPL15A, RPL15B, RPL16A, RPL16B, RPL17A, RPL17B, RPL18A, RPL18B, RPL19A, RPL19B, RPL1A, RPL1B, RPL20A, RPL20B, RPL21A, RPL21B,
RPL22A, RPL22B, RPL23A, RPL23B, RPL24A, RPL24B, RPL25, RPL26A, RPL26B, RPL27A, RPL27B, RPL28, RPL29, RPL2A, RPL2B, RPL3, RPL30, RPL31A, RPL31B, RPL32, RPL33A, RPL33B, RPL34A, RPL34B, RPL35A,
RPL35B, RPL36A, RPL36B, RPL37A, RPL37B, RPL38, RPL39, RPL40A, RPL40B, RPL41A, RPL41B, RPL42A, RPL42B, RPL43A, RPL43B, RPL4A, RPL4B, RPL5, RPL6A, RPL6B, RPL7A, RPL7B, RPL8A, RPL8B, RPL9A,
RPL9B, RPP0, RPP1A, RPP1B, RPP2A, RPP2B, RPS0A, RPS0B, RPS10A, RPS10B, RPS11A, RPS11B, RPS12, RPS13, RPS14A, RPS14B, RPS15, RPS16A, RPS16B, RPS17A, RPS17B, RPS18A, RPS18B, RPS19A, RPS19B,
RPS1A, RPS1B, RPS2, RPS20, RPS21A, RPS21B, RPS22A, RPS22B, RPS23A, RPS23B, RPS24A, RPS24B, RPS25A, RPS25B, RPS26A, RPS26B, RPS27A, RPS27B, RPS28A, RPS28B, RPS29A, RPS29B, RPS3, RPS30A, RPS30B,
RPS31, RPS4A, RPS4B, RPS5, RPS6A, RPS6B, RPS7A, RPS7B, RPS8A, RPS8B, RPS9A, RPS9B, RRP5, RRT5, RRT6, RSB1, RSC8, RTA1, RXT3, SAG1, SBP1, SEC10, SEC59, SER1, SFG1,
SFT1, SIR3, SLX8, SMB1, SMD2, SMP1, SMX2, SNZ1, SOP4, SPC24, SPG4, SPL2, SPS4, SRF1, SSA4, STE2, STE3, STF1, STM1, SYF1, TCB3, TDA3, TEF1, TEF4, TEM1,
TIF3, TIM21, TIP1, TIP20, TKL2, TOS4, TPO2, TSR1, TYE7, UGO1, UTP22, UTP6, VBA1, VMA6, VOA1, VPS54, VPS73, VTC3, XBP1, YEF3, YGK3, YHI9, YML6, YRF1-5, YRF1-6,
YRR1, ZRC1
